Organism: Rattus norvegicus
Source: miEAA, GO Annotations indirect mature

microRNAs (6):
- rno-miR-298-5p
- rno-miR-24-3p
- rno-miR-29b-3p
- rno-miR-29a-3p
- rno-miR-497-5p
- rno-miR-29c-3p

microRNA set: positive regulation of norepinephrine secretion (GO:0010701)
